Gene set: IRF4 (part 2 of 2)
Species: Homo sapiens
Database: Harmonizome dataset ENCODE Transcription Factor Targets
Description: interferon regulatory factor 4. The protein encoded by this gene belongs to the IRF (interferon regulatory factor) family of transcription factors, characterized by an unique tryptophan pentad repeat DNA-binding domain. The IRFs are important in the regulation of interferons in response to infection by virus, and in the regulation of interferon-inducible genes. This family member is lymphocyte specific and negatively regulates Toll-like-receptor (TLR) signaling that is central to the activation of innate and adaptive immune systems. A chromosomal translocation involving this gene and the IgH locus, t(6;14)(p25;q32), may be a cause of multiple myeloma. Alternatively spliced transcript variants have been found for this gene. [provided by RefSeq, Aug 2010] (NCBI Entrez Gene Database, 3662)
Link: http://www.ncbi.nlm.nih.gov/gene/3662
Set type: transcription factor
Association: target gene-transcription factor associations by binding of transcription factor near transcription start site of gene
Measurement: transcription factor DNA-binding by ChIP-seq

Genes, continued:
MIR4727, MIR4734, MIR4737, MIR4738, MIR4739, MIR4757, MIR4767, MIR4784, MIR4801, MIR548C, MIR548Z, MIR589, MIR623, MIR632, MIR638, MIR647, MIR663A, MIR663B, MIR7-2, MIR7-3, MIR7-3HG, MIR760, MIR766, MIR92B, MIR941-1,
MIR941-2, MIR941-3, MIR941-4, MIRLET7I, MIS18BP1, MITD1, MIX23, MKRN2, MLEC, MLF2, MLLT11, MLXIP, MMAB, MMACHC, MMUT, MNAT1, MNDA, MNT, MOB3A, MOB4, MOCS3, MOGS, MON1B, MORC2-AS1, MORC3,
MPC2, MPDU1, MPHOSPH10, MPHOSPH9, MPLKIP, MPPE1, MPZL3, MRFAP1, MRGBP, MRI1, MRM1, MRM3, MROH1, MRPL1, MRPL11, MRPL12, MRPL13, MRPL15, MRPL16, MRPL17, MRPL19, MRPL20, MRPL21, MRPL22, MRPL27,
MRPL3, MRPL30, MRPL38, MRPL39, MRPL40, MRPL42, MRPL44, MRPL45, MRPL45P2, MRPL47, MRPL48, MRPL53, MRPL54, MRPL55, MRPL57, MRPL58, MRPS12, MRPS15, MRPS17, MRPS18C, MRPS22, MRPS23, MRPS24, MRPS28, MRPS30,
MRPS31, MRPS34, MRPS5, MRPS7, MRTO4, MS4A1, MS4A6A, MS4A7, MSC, MSGN1, MSH2, MSL2, MSRB1, MST1, MST1P2, MSTO1, MSTO2P, MT2A, MTBP, MTDH, MTERF1, MTERF4, MTF2, MTFP1, MTFR2,
MTG1, MTG2, MTHFD2, MTHFSD, MTIF2, MTMR14, MTMR4, MTMR6, MTMR9, MTOR, MTRF1, MTRNR2L1, MTRNR2L10, MTRNR2L2, MTRNR2L3, MTRNR2L6, MTRNR2L8, MTTP, MUC1, MUC13, MUC17, MVK, MX2, MYB, MYC,
MYCBP2, MYG1, MYH6, MYH9, MYL12A, MYL6, MYLK-AS1, MYNN, MYO16, MYO1G, MYO3B, MYOF, MYRF-AS1, MZB1, MZF1, MZT2A, MZT2B, N4BP1, N4BP2, N4BP2L2, NAA20, NAA38, NAA50, NAB2, NABP1,
NACA, NACC1, NADK, NADK2, NAGK, NAIP, NAMPT, NAPA, NAPSB, NARS1, NASP, NAT10, NBN, NBPF10, NBPF11, NBPF15, NBPF7P, NBPF9, NBR1, NCAPG, NCBP2, NCDN, NCEH1, NCF1, NCF1B,
NCF1C, NCF2, NCF4, NCK1, NCOA7, NCOR1, NCR2, NDC1, NDFIP1, NDFIP2, NDUFA10, NDUFA11, NDUFA12, NDUFA13, NDUFA5, NDUFA9, NDUFAB1, NDUFAF1, NDUFAF2, NDUFAF3, NDUFAF5, NDUFAF6, NDUFAF7, NDUFB10, NDUFB3,
NDUFB5, NDUFB6, NDUFB9, NDUFC2, NDUFC2-KCTD14, NDUFS1, NDUFS3, NDUFS5, NDUFS7, NDUFV1, NEAT1, NECAP2, NEDD4L, NEDD8, NEDD8-MDP1, NEDD9, NEIL2, NEK1, NEK4, NEK6, NEK8, NEMF, NETO2, NEURL3, NEURL4,
NEUROG2, NEUROG3, NFAT5, NFATC2IP, NFE2L1, NFE2L2, NFKB1, NFKBIA, NFKBIB, NFKBIE, NFKBIL1, NFKBIZ, NFX1, NFYB, NFYC, NGLY1, NGRN, NHLRC2, NHLRC3, NHP2, NIBAN1, NIBAN3, NICN1, NIF3L1, NIP7,
NIPA2, NIPSNAP1, NKAPD1, NKAPP1, NKIRAS1, NKTR, NLE1, NLRP1, NLRX1, NME1, NME1-NME2, NME2, NME3, NME7, NMNAT1, NMT1, NOB1, NOC4L, NOCT, NOD2, NOL10, NOL11, NOL12, NOL8, NOLC1,
NOMO1, NOMO2, NOMO3, NOP10, NOP14-AS1, NOP16, NOP2, NOP53, NOP58, NOSIP, NOTCH1, NOTCH2, NOTCH2NLA, NPAS4, NPAT, NPEPPS, NPHP1, NPIPB3, NPRL2, NQO2, NR1H2, NR1H3, NR2C1, NR2F1, NR3C1,
NR4A3, NRBF2, NRDC, NRROS, NRSN2, NRXN3, NSA2, NSD3, NSFL1C, NSL1, NSMCE1, NSMCE2, NSMCE3, NSMCE4A, NSRP1, NSUN3, NSUN4, NSUN5, NSUN5P1, NSUN5P2, NT5C2, NUB1, NUBPL, NUCKS1, NUCLEOLIN,
NUDCD1, NUDCD2, NUDT15, NUDT17, NUDT2, NUDT4, NUDT4B, NUDT5, NUDT8, NUDT9, NUF2, NUFIP1, NUFIP2, NUMB, NUP107, NUP153, NUP155, NUP205, NUP210, NUP214, NUP35, NUP42, NUP43, NUP54, NUP62,
NUP88, NUS1, NUTF2, NVL, OAS1, OAS2, OAS3, OASL, OCIAD1, OCLN, ODAD3, ODR4, OGA, OGFOD2, OGT, OMA1, OPA1, OPA3, OR2L13, OR2T1, OR2T2, OR2T27, OR2T35, OR4F16, OR4F21,
OR4F29, OR4F3, OR51E2, OR5T1, ORAI3, ORC2, ORC3, ORC4, ORC5, ORMDL2, OSGEP, OTUB2, OTUD4, OTULIN, OXCT2, OXLD1, OXNAD1, OXSM, P2RX4, P2RY12, P2RY8, P4HB, P4HTM, PABIR1, PACC1,
PAF1, PAFAH2, PAICS, PAK1, PALB2, PALD1, PALM2AKAP2, PAN3, PAN3-AS1, PANK2, PANK3, PANK4, PARD6A, PARG, PARK7, PARL, PARP10, PARP12, PARP14, PARP15, PARP2, PARP8, PARP9, PARS2, PARVG,
PAXBP1, PAXIP1, PBK, PBLD, PBRM1, PBX2, PC, PCBP1, PCBP1-AS1, PCBP2, PCCA, PCDH1, PCDHGA11, PCDHGB7, PCF11, PCGF2, PCID2, PCIF1, PCK2, PCM1, PCNA, PCNA-AS1, PCNP, PCNX4, PCOTH,
PCSK7, PCYT1A, PDCD1, PDCD10, PDCD11, PDCD1LG2, PDCD2, PDCD6, PDCD6IP, PDCD7, PDCL3, PDE12, PDE4A, PDE6D, PDE7A, PDE8A, PDLIM2, PDPK1, PDPR, PDS5A, PDXDC1, PDXDC2P-NPIPB14P, PDXK, PEA15, PEAK1,
PEAK3, PEMT, PER1, PET117, PEX11B, PEX12, PEX13, PEX3, PEX39, PEX6, PFAS, PFDN5, PFKM, PFN1P2, PGAP1, PGBD2, PGBD4, PGD, PGGT1B, PGLS, PGM2, PGM2L1, PGM5, PGM5P2, PGS1,
PHAX, PHB2, PHC3, PHF11, PHF14, PHIP, PHLDA2, PHLPP1, PHPT1, PHTF1, PHTF2, PIAS1, PIBF1, PICALM, PIGB, PIGC, PIGG, PIGL, PIGO, PIGX, PIH1D2, PIK3AP1, PIK3CA, PIK3CD-AS1, PIK3R1,
PIK3R3, PIK3R4, PIK3R6, PIKFYVE, PILRA, PILRB, PIP4P2, PIP5K1B, PITPNM1, PJA2, PKD1, PKIB, PKIG, PKM, PLA2G10, PLAA, PLAAT2, PLAAT4, PLCXD2, PLD4, PLD6, PLEC, PLEKHA1, PLEKHA8P1, PLEKHG2,
PLEKHJ1, PLEKHM1P1, PLEKHM3, PLGRKT, PLOD3, PLPBP, PLS1, PLSCR1, PM20D2, PMAIP1, PMCH, PMFBP1, PML, PMM2, PMS2, PMS2P1, PMS2P2, PMS2P3, PMS2P4, PMS2P5, PMVK, PNISR, PNKD, PNKP, PNN,
PNO1, PNPLA4, PNPLA6, PNPT1, PNRC2, POC1B, POC1B-GALNT4, POC5, POFUT3, POGLUT3, POLA2, POLD3, POLD4, POLDIP3, POLE3, POLE4, POLG, POLG2, POLI, POLK, POLR1B, POLR1D, POLR1F, POLR2A, POLR2D,
POLR2H, POLR2J, POLR2J2, POLR2J3, POLR2J4, POLR2M, POLR3B, POLR3D, POLR3E, POLR3G, POLR3K, POM121, POM121C, POM121L2, POM121L4P, POM121L8P, POM121L9P, POMK, POMP, POMT1, POMZP3, POP4, POP7, POR, POU2AF1,
POU5F1P4, PPA2, PPAN, PPAN-P2RY11, PPAT, PPCS, PPFIA3, PPFIBP1, PPFIBP2, PPHLN1, PPIA, PPIAL4D, PPIAL4E, PPIAL4F, PPIAL4G, PPIG, PPIH, PPIL1, PPIL3, PPIP5K1, PPM1D, PPM1J, PPM1K, PPM1M, PPME1,
PPOX, PPP1CA, PPP1CB, PPP1CC, PPP1R12B, PPP1R12C, PPP1R16B, PPP1R17, PPP1R35, PPP1R37, PPP1R8, PPP1R9B, PPP2CA, PPP2CB, PPP2R2A, PPP2R5B, PPP2R5E, PPP3CB, PPP3CC, PPP4R3A, PPP4R3B, PPP5C, PPP6C, PPP6R1, PPRC1,
PRADC1, PRCC, PRCP, PRDM1, PRDM10, PRDM10-DT, PRDM4, PRDX1, PRDX5, PREP, PREPL, PRIM2, PRIMPOL, PRKCD, PRKCE, PRKCI, PRKCSH, PRKRIP1, PRMT3, PRMT5, PRND, PROB1, PROSER1, PROSER3, PRPF18,
PRPF31, PRPF38B, PRPF4, PRPF40A, PRPF40B, PRPSAP1, PRR11, PRR12, PRR7, PRRG2, PSD, PSD4, PSEN1, PSG10P, PSG2, PSG3, PSG4, PSG5, PSG6, PSG7, PSG8, PSG9, PSIP1, PSMB1, PSMB3,
PSMB4, PSMB5, PSMB7, PSMB8, PSMC3IP, PSMC4, PSMC5, PSMD3, PSMD4, PSMD6, PSMD7, PSMD9, PSME3, PSMF1, PSPH, PTBP1, PTCD1, PTDSS2, PTEN, PTGR3, PTK2, PTK6, PTMA, PTP4A2, PTPN12,
PTPN13, PTPN2, PTPN22, PTPN4, PTPN7, PTPRC, PTPRCAP, PUDP, PUM1, PUS10, PVRIG, PVT1, PWP1, PYCR3, PYGB, PYM1, QRSL1, QTMAN, QTRT2, R3HCC1, R3HCC1L, RAB10, RAB11A, RAB11B, RAB18,
RAB27A, RAB29, RAB2B, RAB30, RAB33B, RAB3GAP1, RAB40B, RAB43, RAB4B, RAB4B-EGLN2, RAB5A, RAB5IF, RAB7A, RAB8A, RABEP2, RABGEF1, RABGGTA, RABGGTB, RABIF, RABL2A, RABL2B, RABL3, RAC1, RAC2, RAC3,
RACK1, RAD1, RAD23A, RAD23B, RAD50, RAD51, RAD52, RAD54L, RAE1, RAF1, RALGAPA1, RAMP1, RAN, RANBP2, RANBP6, RANBP9, RANGAP1, RAP2A, RAP2B, RAPGEF6, RARS1, RARS2, RASA2, RASA4, RASA4CP,
RASGRF1, RASGRP4, RB1, RBAK, RBAK-RBAKDN, RBBP4, RBBP5, RBBP9, RBIS, RBKS, RBL1, RBM14, RBM14-RBM4, RBM15, RBM22, RBM25, RBM26, RBM26-AS1, RBM27, RBM28, RBM34, RBM38, RBM39, RBM42, RBM4B,
RBM7, RBM8A, RBPJ, RBSN, RBX1, RC3H2, RCAN1, RCC1, RECQL, REEP5, RELB, RELT, RETSAT, REV1, REX1BD, REXO1L1P, REXO1L2P, REXO2, REXO4, RFC1, RFC2, RFK, RFTN1, RFX1, RFX3,
RFX5, RFXANK, RGL2, RGPD5, RGPD6, RGPD8, RGS1, RGS14, RGS5, RHBDD1, RHBDD3, RHBDL3, RHEB, RHEX, RHOF, RHOH, RHPN2, RIBC1, RIC1, RIC8B, RIF1, RILP, RILPL1, RILPL2, RIMBP3,
RIMBP3B, RIMBP3C, RIMOC1, RIN1, RINT1, RIOK1, RIOK2, RIPOR2, RLN1, RLN2, RMDN1, RMI1, RMND1, RMND5A, RMRP, RNASE4, RNASE6, RNASEH1, RNASET2, RNF103-CHMP3, RNF11, RNF121, RNF122, RNF123, RNF125,
RNF126, RNF139, RNF145, RNF149, RNF151, RNF168, RNF187, RNF213, RNF216, RNF216P1, RNF224, RNF34, RNF40, RNF43, RNF6, RNFT2, RNMT, RNPS1, RNU11, RNU12, RNU4ATAC, RNU6ATAC, RO60, RPA2, RPA3,
RPAIN, RPF1, RPF2, RPGRIP1L, RPIA, RPL10, RPL10A, RPL11, RPL12, RPL15, RPL18, RPL18A, RPL21, RPL21P28, RPL22, RPL22L1, RPL23, RPL23AP53, RPL23AP7, RPL24, RPL26, RPL26L1, RPL27, RPL27A, RPL29,
RPL3, RPL31, RPL32, RPL32P3, RPL34, RPL35A, RPL36, RPL36A, RPL36A-HNRNPH2, RPL36AL, RPL37, RPL37A, RPL38, RPL4, RPL41, RPL5, RPL6, RPL7A, RPL7L1, RPL9, RPLP1, RPLP2, RPP14, RPP40, RPPH1,
RPRD1A, RPS11, RPS12, RPS13, RPS14, RPS15, RPS15A, RPS16, RPS17, RPS19, RPS2, RPS26, RPS27, RPS27L, RPS29, RPS3, RPS3A, RPS6, RPS7, RPS8, RPS9, RPTOR, RPUSD2, RRAGA, RRM1,
RRM2B, RRN3, RRN3P1, RRN3P2, RRN3P3, RRP1, RRP15, RRP7A, RRS1, RSF1, RSL24D1, RSPH3, RSRC1, RSRP1, RSU1, RTEL1, RTEL1-TNFRSF6B, RTF2, RTN4IP1, RTP4, RTTN, RUFY4, RUMY1, RUMY2, RUMY4,
RUNX1, RUNX3, RUSF1, RUVBL1, RUVBL2, RWDD1, S100A13, S100A7A, S100PBP, S1PR1, S1PR2, S1PR4, SAA1, SAA2, SAA2-SAA4, SACM1L, SAMD3, SAMD4B, SAMM50, SAMSN1, SAP30L, SAR1B, SARNP, SARS2, SART3,
SASS6, SAV1, SAXO2, SBDS, SBDSP1, SCAF11, SCAMP1, SCAMP2, SCAMP3, SCAMP4, SCAND1, SCARF1, SCARNA13, SCARNA16, SCARNA2, SCFD1, SCFD2, SCIMP, SCNM1, SCO1, SCRN1, SCYL3, SDAD1, SDCCAG8, SDF2,
SDHAF3, SDHAP1, SDHAP2, SDHD, SDSL, SEC11A, SEC13, SEC14L1, SEC14L5, SEC22B, SEC22C, SEC23B, SEC23IP, SEC24A, SEC24C, SEC24D, SEC62, SECISBP2L, SELENOH, SELENOI, SELL, SELPLG, SEMA5A, SEMA6A, SENP1,
SEPT5-GP1BB, SEPTIN7, SEPTIN7P2, SEPTIN7P9, SEPTIN9, SERBP1, SERF1A, SERF1B, SERF2, SERHL2, SERINC1, SERP1, SERPINE1, SERPINI1, SERTAD3, SETD1A, SETD2, SETD4, SETD5, SETDB1, SETDB2, SF3A1, SF3A2, SF3A3, SF3B5,
SF3B6, SFI1, SFN, SFSWAP, SFT2D1, SFT2D2, SFT2D3, SFTPB, SFXN2, SFXN4, SGF29, SGPL1, SGTA, SH2B1, SH2B3, SH2D3C, SH3BGRL3, SH3GL1, SH3TC1, SHARPIN, SHC1, SHF, SHLD2, SHQ1, SIGLEC10,
SIGLEC5, SIGLEC6, SIK3, SIKE1, SIMC1, SIPA1, SIRAL2, SIRT2, SIRT4, SIRT6, SIT1, SKA1, SKA2, SKA3, SKIC3, SKIC8, SKIL, SKP2, SLAMF1, SLAMF7, SLBP, SLC10A2, SLC11A2, SLC15A3, SLC16A14,
SLC16A6, SLC17A9, SLC1A4, SLC25A13, SLC25A16, SLC25A19, SLC25A23, SLC25A30, SLC25A37, SLC25A44, SLC25A45, SLC25A51, SLC25A53, SLC26A6, SLC2A5, SLC2A6, SLC30A5, SLC30A6, SLC31A1, SLC33A1, SLC33A2, SLC35A1, SLC35A4, SLC35A5, SLC35B1,
SLC35B2, SLC35B3, SLC35B4, SLC35E1, SLC35E2A, SLC35E2B, SLC35E3, SLC35E4, SLC35F5, SLC35G6, SLC37A2, SLC39A13, SLC39A3, SLC39A6, SLC39A9, SLC3A2, SLC41A3, SLC43A2, SLC44A1, SLC4A1AP, SLC4A2, SLC60A2, SLC67A1, SLC67A2, SLC6A16,
SLC71A2, SLC71A3P, SLC75A1, SLC7A5, SLC7A5P1, SLC7A5P2, SLC9A1, SLC9A3-OT1, SLC9A9, SLCO5A1, SLF1, SLFN5, SLIRP-OT1, SLMAP, SLTM, SLX1A, SLX1A-SULT1A3, SLX1B, SLX1B-SULT1A4, SLX9, SMA4, SMAD3, SMAP2, SMARCA5, SMARCAL1,
SMARCC1, SMARCC2, SMARCD2, SMC1A, SMC5, SMCO4, SMG1, SMG5, SMG7, SMG7-AS1, SMG8, SMG9, SMIM14, SMIM15, SMIM20, SMIM26, SMN1, SMN2, SMPD4, SNAP47, SNAPC3, SNAR-B1, SNAR-B2, SNAR-C1, SNAR-C2,
SNAR-C3, SNAR-C4, SNAR-C5, SNAR-D, SNHG1, SNHG10, SNHG11, SNHG12, SNHG15, SNHG20, SNHG29, SNHG3, SNHG4, SNHG7, SNHG9, SNN, SNORA10, SNORA12, SNORA13, SNORA14B, SNORA16A, SNORA17A, SNORA17B, SNORA21, SNORA26,
SNORA3A, SNORA41, SNORA44, SNORA50C, SNORA52, SNORA57, SNORA61, SNORA64, SNORA67, SNORA70, SNORA71D, SNORA71E, SNORA78, SNORA7A, SNORA80B, SNORA84, SNORA9, SNORD101, SNORD104, SNORD105, SNORD12B, SNORD12C, SNORD15A, SNORD16, SNORD18A,
SNORD2, SNORD24, SNORD25, SNORD26, SNORD27, SNORD28, SNORD29, SNORD35B, SNORD36B, SNORD43, SNORD44, SNORD45A, SNORD45C, SNORD46, SNORD49A, SNORD49B, SNORD51, SNORD55, SNORD59A, SNORD74, SNORD75, SNORD76, SNORD77, SNORD89, SNORD95,
SNORD96A, SNRNP25, SNRNP27, SNRNP70, SNRPA1, SNRPB, SNRPB2, SNRPC, SNRPD1, SNRPD3, SNRPE, SNRPF, SNRPG, SNTB2, SNW1, SNX1, SNX10, SNX11, SNX17, SNX18, SNX2, SNX3, SNX5, SNX8, SNX9,
SOCS3, SOCS4, SOCS7, SOD1, SON, SOST, SP100, SP110, SP140, SP140L, SPAG1, SPAG16, SPAG7, SPAG8, SPAG9, SPATA24, SPATA2L, SPATA4, SPATC1L, SPCS1, SPCS2, SPDYE1, SPDYE2, SPDYE2B, SPDYE3,
SPDYE5, SPDYE6, SPDYE7P, SPDYE8, SPG11, SPG21, SPHK2, SPMIP4, SPN, SPNS1, SPOP, SPRED1, SPRED2, SPRING1, SPRTN, SPRY1, SPRYD4, SPTB, SPTLC1, SPTLC3, SPTY2D1, SREBF1, SREBF2, SREK1, SREK1IP1,
SRFBP1, SRGAP2B, SRGN, SRP54, SRP68, SRP9, SRRM1, SRRM2, SRRT, SRSF1, SRSF10, SRSF3, SRSF5, SRSF7, SS18, SS18L2, SSBP1, SSBP2, SSH1, SSH2, SSNA1, SSTR2, SSU72, ST6GALNAC4, ST7-AS1,
ST8SIA4, STAG1, STAG3L1, STAG3L2, STAG3L3, STAG3L4, STAM2, STARD3, STARD3NL, STARD4, STARD5, STAT1, STAT2, STAT3, STAT4, STAT6, STEAP1, STEAP1B, STEEP1, STIM1, STK16, STK17A, STK35, STK38L, STK40,
STN1, STOML2, STRADA, STRIP1, STT3A, STT3B, STX11, STX12, STX16, STX16-NPEPL1, STX18, STX3, STX4, STX6, STXBP3, STYK1, STYXL1, SUB1, SUCLG1, SUCLG2, SUDS3, SUGCT, SUGT1, SUGT1P3, SUMF1,
SUMO1, SUPT16H, SUPT5H, SUPT6H, SUPT7L, SUPV3L1, SURF6, SUZ12, SUZ12P1, SYAP1, SYF2, SYMPK, SYNCRIP, SYNGAP1, SYNJ2BP, SYNJ2BP-COX16, SYT12, SYT14, SYT5, SYT7, SYTL3, SYVN1, SZRD1, TAB1, TAB3,
TACO1, TACR1, TACSTD2, TAF10, TAF11, TAF12, TAF15, TAF1C, TAF1D, TAF5, TAF6L, TAF7, TAF8, TAGLN2, TAMALIN, TAMM41, TARS1, TARS2, TASL, TATDN1, TATDN3, TAX1BP1, TBC1D1, TBC1D10B, TBC1D10C,
TBC1D17, TBC1D19, TBC1D22B, TBC1D3, TBC1D30, TBC1D32, TBC1D3B, TBC1D3F, TBC1D3H, TBC1D3P1-DHX40P1, TBC1D4, TBC1D8, TBC1D8B, TBCCD1, TBKBP1, TBL1X, TBL3, TBP, TBPL1, TBX21, TBX6, TCAF2, TCAIM, TCEA2, TCERG1,
TCF12, TCF3, TCHP, TCIRG1, TCP10L3, TCTN1, TCTN3, TDG, TDRD1, TDRD7, TEC, TECPR2, TEDC1, TEFM, TEKT4P2, TELO2, TENT4B, TERC, TESK1, TESPA1, TEX264, TFAM, TFCP2, TFDP1, TFF1,
TFG, TFIP11, TFPT, TFRC, TGFB1, TGFB3, TGIF2, TGIF2-RAB5IF, TGOLN2, TGS1, THADA, THAP1, THAP2, THAP9, THG1L, THNSL1, THOC1, THOC3, THOP1, THSD1P1, THUMPD1, TIA1, TIAL1, TICAM1, TICAM2,
TIGAR, TIGD1, TIGD4, TIGD6, TIGD7, TIMELESS, TIMM17A, TIMM21, TIMM22, TIMM23, TIMM29, TIMM50, TIMM8B, TIMM9, TIMMDC1, TIPARP, TIPARP-AS1, TLCD1, TLK2, TLN1, TLN2, TLR1, TM2D1, TM2D3, TM7SF3,
TM9SF2, TM9SF4, TMA16, TMA7, TMBIM4, TMBIM6, TMC6, TMCO1, TMED1, TMED10, TMED7, TMED7-TICAM2, TMEM101, TMEM106B, TMEM109, TMEM115, TMEM116, TMEM123, TMEM127, TMEM128, TMEM131L, TMEM138, TMEM140, TMEM141, TMEM14B,
TMEM14C, TMEM156, TMEM160, TMEM167A, TMEM167B, TMEM168, TMEM170A, TMEM179B, TMEM18, TMEM183A, TMEM183BP, TMEM186, TMEM191A, TMEM191B, TMEM191C, TMEM198B, TMEM208, TMEM217, TMEM230, TMEM234, TMEM242, TMEM243, TMEM245, TMEM248, TMEM255A,
TMEM259, TMEM267, TMEM277P, TMEM33, TMEM37, TMEM39A, TMEM41A, TMEM43, TMEM50A, TMEM53, TMEM60, TMEM62, TMEM68, TMEM69, TMEM79, TMF1, TMOD1, TMPO, TMSB10, TMSB4X, TMTC2, TMTC3, TMUB2, TMX1, TNFAIP3,
TNFRSF10B, TNFRSF13B, TNFRSF14, TNFRSF17, TNFRSF1B, TNFSF10, TNFSF13B, TNFSF14, TNFSF9, TNIK, TNKS2, TNPO1, TNPO2, TNPO3, TOB2, TOMM20, TOMM22, TOMM6, TOMM7, TOMM70, TOP2B, TOP3B, TOR1A, TOR1AIP1, TOR3A,
TOX4, TP53, TPD52L2, TPI1P2, TPK1, TPP1, TPP2, TPR, TPRKB, TPTE2P1, TPTE2P6, TPTEP1, TRA2B, TRABD2A, TRADD, TRAF3IP2, TRAF3IP3, TRAF6, TRAPPC10, TRAPPC12, TRAPPC3, TRAPPC5, TRAPPC6B, TRAPPC8, TRAPPC9,
TRDMT1, TREML2, TRERF1, TREX1, TRIAP1, TRIB1, TRIB3, TRIM13, TRIM16, TRIM21, TRIM25, TRIM38, TRIM41, TRIM46, TRIM5, TRIM69, TRIM7, TRIM8, TRIO, TRIP10, TRIP12, TRIP4, TRMO, TRMT1, TRMT10A,
TRMT10C, TRMT11, TRMT112, TRMT13, TRMT44, TRMT61A, TRMT61B, TRMU, TRNAU1AP, TRPC4AP, TRPV2, TRPV3, TRUB2, TSACC, TSC1, TSC22D1, TSC22D4, TSEN15, TSEN34, TSFM, TSG101, TSGA10, TSHZ2, TSLIG1, TSLIG3B,
TSLIG3C, TSNAX, TSNAX-DISC1, TSPAN12, TSPAN31, TSPAN33, TSPOAP1, TSSC4, TSSK6, TTBK2, TTC1, TTC12, TTC14, TTC17, TTC21A, TTC21B, TTC23L, TTC27, TTC28, TTC31, TTC32, TTC4, TTC41P, TTC5, TTC7A,
TTC9C, TTF2, TTI2, TUBA1B, TUBB6, TUBGCP3, TULP3, TUSC2, TUT1, TUT7, TVP23B, TXLNB, TXLNG, TXN2, TXNDC12, TXNDC15, TXNDC16, TXNDC9, TYK2, TYMP, TYW1, TYW1B, TYW3, TYW5, U2AF1,
U2AF2, U2SURP, UBA2, UBA52, UBALD2, UBAP2, UBAP2L, UBB, UBC, UBE2F, UBE2F-SCLY, UBE2I, UBE2Q2P1, UBE2Q2P2, UBE2QL1, UBE2Z, UBE3B, UBE3D, UBE4A, UBFD1, UBL5, UBL7, UBOX5, UBP1, UBQLN1,
UBQLN4, UBR2, UBXN2A, UBXN6, UCHL3, UCHL5, UCKL1, UFC1, UFSP1, UFSP2, UGCG, UGDH, UGGT1, UGGT2, UHRF2, ULK4, UMODL1, UNC13D, UNC45A, UNC5C, UNK, UPF2, UPK2, UPK3BL1, UQCC3,
UQCC6, UQCR11, UQCRC2, UROS, USE1, USF1, USF2, USO1, USP1, USP11, USP15, USP16, USP18, USP30, USP39, USP42, USP48, USP5, USP9X, USPL1, UTP18, UTP3, UTP6, UVRAG, VAC14,
VAMP1, VAMP4, VAMP5, VASP, VAV3, VCAM1, VCF2, VCPIP1, VDR, VEZT, VIM, VIPR1, VIRMA, VMA22, VMAC, VPREB3, VPS13B, VPS13C, VPS25, VPS26A, VPS26C, VPS33A, VPS35L, VPS36, VPS37B,
VPS45, VPS4B, VPS72, VRK2, VRK3, VTA1, VTI1A, VTRNA1-1, VTRNA1-2, VTRNA1-3, VTRNA2-1, WAC, WARS1, WASF2, WASH2P, WASH3P, WASH5P, WASH7P, WASHC1, WASHC2A, WASHC2C, WASHC5, WASL, WBP1, WBP4,
WDFY4, WDHD1, WDPCP, WDR11, WDR12, WDR24, WDR25, WDR31, WDR33, WDR35, WDR36, WDR4, WDR41, WDR43, WDR48, WDR53, WDR54, WDR55, WDR59, WDR5B, WDR70, WDR73, WDR74, WDR75, WDR83,
WDR89, WDR90, WHAMM, WHAMMP2, WHAMMP3, WIPI1, WNK1, WNT2B, WRAP53, WSB1, WTAP, WWOX, XAF1, XKR9, XPO1, XPO6, XRCC4, XRN1, XRRA1, XYLB, YAE1, YAF2, YARS1, YARS2, YDJC,
YEATS4, YES1, YIPF2, YJU2, YTHDC1, YTHDF2, YTHDF3, YWHAE, YWHAQ, YY1AP1, ZBBX, ZBED3, ZBED5, ZBED6, ZBED8L, ZBP1, ZBTB17, ZBTB26, ZBTB32, ZBTB34, ZBTB37, ZBTB4, ZBTB40, ZBTB41, ZBTB45,
ZBTB5, ZBTB6, ZC2HC1A, ZC3H10, ZC3H11A, ZC3H12C, ZC3H12D, ZC3H15, ZC3H4, ZC3H6, ZC3HAV1, ZC3HC1, ZCCHC10, ZCCHC2, ZCCHC4, ZCCHC7, ZCCHC8, ZCCHC9, ZCRB1, ZCWPW1, ZDHHC14, ZDHHC6, ZDHHC7, ZEB1, ZEB1-AS1,
ZEB2, ZEB2-AS1, ZFAND1, ZFAS1, ZFAT, ZFC3H1, ZFP36L1, ZFP36L2, ZFP64, ZFP69B, ZFP91, ZFP91-CNTF, ZFPL1, ZFYVE26, ZGPAT, ZGRF1, ZHX2, ZIK1, ZKSCAN1, ZKSCAN2, ZKSCAN3, ZKSCAN4, ZKSCAN5, ZMAT3, ZMIZ1,
ZMPSTE24, ZMYM2, ZMYM5, ZMYND12, ZNF100, ZNF101, ZNF107, ZNF121, ZNF124, ZNF138, ZNF140, ZNF141, ZNF143, ZNF146, ZNF165, ZNF174, ZNF18, ZNF184, ZNF195, ZNF197, ZNF20, ZNF207, ZNF213, ZNF219, ZNF23,
ZNF230, ZNF234, ZNF235, ZNF24, ZNF25, ZNF250, ZNF252P, ZNF252P-AS1, ZNF254, ZNF26, ZNF260, ZNF266, ZNF267, ZNF268, ZNF271P, ZNF273, ZNF28, ZNF284, ZNF286A, ZNF286B, ZNF292, ZNF296, ZNF3, ZNF302, ZNF321P,
ZNF335, ZNF337, ZNF33A, ZNF33B, ZNF354B, ZNF384, ZNF391, ZNF394, ZNF398, ZNF408, ZNF410, ZNF414, ZNF417, ZNF425, ZNF428, ZNF431, ZNF438, ZNF44, ZNF443, ZNF444, ZNF451, ZNF460, ZNF461, ZNF468, ZNF473,
ZNF48, ZNF484, ZNF490, ZNF493, ZNF500, ZNF501, ZNF518A, ZNF519, ZNF524, ZNF548, ZNF552, ZNF554, ZNF561, ZNF565, ZNF566, ZNF569, ZNF570, ZNF571, ZNF572, ZNF573, ZNF576, ZNF579, ZNF580, ZNF581, ZNF582,
ZNF587, ZNF589, ZNF593, ZNF596, ZNF599, ZNF600, ZNF611, ZNF614, ZNF616, ZNF622, ZNF623, ZNF628, ZNF639, ZNF644, ZNF646, ZNF655, ZNF658, ZNF668, ZNF670, ZNF670-ZNF695, ZNF671, ZNF675, ZNF684, ZNF687, ZNF70,
ZNF700, ZNF705A, ZNF705G, ZNF708, ZNF717, ZNF721, ZNF737, ZNF74, ZNF749, ZNF75A, ZNF761, ZNF768, ZNF770, ZNF775, ZNF791, ZNF799, ZNF800, ZNF808, ZNF827, ZNF83, ZNF830, ZNF837, ZNF843, ZNF845, ZNF85,
ZNF850, ZNF875, ZNF878, ZNF890P, ZNF91, ZNFX1, ZNG1A, ZNG1B, ZNG1C, ZNG1E, ZNG1F, ZNHIT1, ZNHIT2, ZNHIT3, ZNRD2, ZNRF2, ZNRF2P1, ZPBP2, ZSCAN12, ZSCAN21, ZSCAN22, ZSCAN23, ZSCAN25, ZSCAN30, ZSCAN32,
ZSCAN9, ZSWIM1, ZSWIM3, ZSWIM4, ZUP1, ZW10, ZWILCH
